Organism: Homo sapiens
Source: Enrichr library Orphanet Augmented 2021
Set type: genes associated with a disease
Resource: http://www.orphadata.org/

Genes (101):
- ARHGAP11A (Rho GTPase activating protein 11A)
- ASPM (assembly factor for spindle microtubules)
- ATAD2 (ATPase family AAA domain containing 2)
- AURKA (aurora kinase A)
- AURKB (aurora kinase B)
- BIRC5 (baculoviral IAP repeat containing 5)
- BUB1 (BUB1 mitotic checkpoint serine/threonine kinase)
- BUB1B (BUB1 mitotic checkpoint serine/threonine kinase B)
- CCNA2 (cyclin A2)
- CCNB1 (cyclin B1)
- CCNB2 (cyclin B2)
- CDC20 (cell division cycle 20)
- CDC25A (cell division cycle 25A)
- CDC25C (cell division cycle 25C)
- CDC45 (cell division cycle 45)
- CDC6 (cell division cycle 6)
- CDCA2 (cell division cycle associated 2)
- CDCA5 (cell division cycle associated 5)
- CDCA8 (cell division cycle associated 8)
- CDK1 (cyclin dependent kinase 1)
- CENPA (centromere protein A)
- CENPE (centromere protein E)
- CENPF (centromere protein F)
- CENPI (centromere protein I)
- CENPU (centromere protein U)
- CEP55 (centrosomal protein 55)
- CHEK1 (checkpoint kinase 1)
- CIP2A (cellular inhibitor of PP2A)
- CKAP2 (cytoskeleton associated protein 2)
- CKAP2L (cytoskeleton associated protein 2L)
- CLSPN (claspin)
- DEPDC1 (DEP domain containing 1)
- DEPDC1B (DEP domain containing 1B)
- DIAPH3 (diaphanous related formin 3)
- DLGAP5 (DLG associated protein 5)
- DTL (denticleless E3 ubiquitin protein ligase adapter)
- ECT2 (epithelial cell transforming 2)
- ERCC6L (ERCC excision repair 6 like DNA helicase)
- ESCO2 (establishment of sister chromatid cohesion N-acetyltransferase 2)
- ESPL1 (extra spindle pole bodies like 1, separase)
- EXO1 (exonuclease 1)
- FANCI (FA complementation group I)
- FOXM1 (forkhead box M1)
- GINS1 (GINS complex subunit 1)
- GINS2 (GINS complex subunit 2)
- GTSE1 (G2 and S-phase expressed 1)
- HASPIN (histone H3 associated protein kinase)
- HELLS (helicase, lymphoid specific)
- HJURP (Holliday junction recognition protein)
- HMMR (hyaluronan mediated motility receptor)
- KIF11 (kinesin family member 11)
- KIF14 (kinesin family member 14)
- KIF15 (kinesin family member 15)
- KIF18A (kinesin family member 18A)
- KIF18B (kinesin family member 18B)
- KIF20A (kinesin family member 20A)
- KIF23 (kinesin family member 23)
- KIF2C (kinesin family member 2C)
- KIF4A (kinesin family member 4A)
- KIFC1 (kinesin family member C1)
- KNL1 (kinetochore scaffold 1)
- MAD2L1 (mitotic arrest deficient 2 like 1)
- MCM10 (minichromosome maintenance 10 replication initiation factor)
- MCM4 (minichromosome maintenance complex component 4)
- MELK (maternal embryonic leucine zipper kinase)
- MKI67 (marker of proliferation Ki-67)
- MND1 (meiotic nuclear divisions 1)
- NCAPG (non-SMC condensin I complex subunit G)
- NCAPG2 (non-SMC condensin II complex subunit G2)
- NCAPH (non-SMC condensin I complex subunit H)
- NDC80 (NDC80 kinetochore complex component)
- NEK2 (NIMA related kinase 2)
- NUF2 (NUF2 component of NDC80 kinetochore complex)
- NUSAP1 (nucleolar and spindle associated protein 1)
- ORC1 (origin recognition complex subunit 1)
- PARPBP (PARP1 binding protein)
- PBK (PDZ binding kinase)
- PLK1 (polo like kinase 1)
- PLK4 (polo like kinase 4)
- POLQ (DNA polymerase theta)
- PRC1 (protein regulator of cytokinesis 1)
- PRR11 (proline rich 11)
- RACGAP1 (Rac GTPase activating protein 1)
- RAD51AP1 (RAD51 associated protein 1)
- RRM2 (ribonucleotide reductase regulatory subunit M2)
- SGO1 (shugoshin 1)
- SGO2 (shugoshin 2)
- SHCBP1 (SHC binding and spindle associated 1)
- SKA3 (spindle and kinetochore associated complex subunit 3)
- SMC4 (structural maintenance of chromosomes 4)
- STIL (STIL centriolar assembly protein)
- TICRR (TOPBP1 interacting checkpoint and replication regulator)
- TOP2A (DNA topoisomerase II alpha)
- TPX2 (TPX2 microtubule nucleation factor)
- TRIP13 (thyroid hormone receptor interactor 13)
- TROAP (trophinin associated protein)
- TTK (TTK protein kinase)
- UHRF1 (ubiquitin like with PHD and ring finger domains 1)
- WDHD1 (WD repeat and HMG-box DNA binding protein 1)
- ZWILCH (zwilch kinetochore protein)
- ZWINT (ZW10 interacting kinetochore protein)

Gene list: Microcephaly-lymphedema-chorioretinopathy syndrome ORPHA:2526
